Organism: Bos taurus
Source: Gene Ontology annotations
Aspect: biological process
Evidence codes: IBA biological aspect of ancestor; IEA electronic annotation; ISS sequence or structural similarity

Genes annotated directly (3):
- BRIP1 (BRCA1 interacting helicase 1): involved in, IBA
- RAD51 (RAD51 recombinase): involved in, ISS; IEA
- FANCD2 (FA complementation group D2): involved in, IBA

Genes annotated directly: involved in, IEA (7):
DMC1, HSF2BP, FIGNL1, BRCA2, FIRRM, ZCWPW1, BRME1

GO term: double-strand break repair involved in meiotic recombination
The repair of double-strand breaks in DNA via homologous and nonhomologous mechanisms to reform a continuous DNA helix that contributes to reciprocal meiotic recombination.
Identifier: GO:1990918
Parent terms: is a double-strand break repair; is a meiotic cell cycle process; part of reciprocal meiotic recombination
